Organism: Danio rerio
Source: Alliance of Genome Resources disease annotations
Evidence codes: IEA electronic annotation

Associated genes (14):
- adck2 (aarF domain containing kinase 2): implicated via orthology, IEA based on Adck2 (Mmu)
- col15a1a (collagen, type XV, alpha 1a): implicated via orthology, IEA based on Mp (Dme)
- col15a1b (collagen, type XV, alpha 1b): implicated via orthology, IEA based on Mp (Dme)
- col18a1a (collagen type XVIII alpha 1 chain a): implicated via orthology, IEA based on Mp (Dme)
- col18a1b (collagen type XVIII alpha 1 chain b): implicated via orthology, IEA based on Mp (Dme)
- dna2 (DNA replication helicase/nuclease 2): implicated via orthology, IEA based on DNA2 (Hsa)
- eya1 (EYA transcriptional coactivator and phosphatase 1): marker via orthology, IEA based on EYA1 (Hsa)
- iscua (iron-sulfur cluster assembly enzyme a): implicated via orthology, IEA based on ISU1 (Sce), ISU2 (Sce)
- si:dkey-251i10.1 (si:dkey-251i10.1): implicated via orthology, IEA based on PET9 (Sce)
- slc25a4 (solute carrier family 25 member 4): implicated via orthology, IEA based on PET9 (Sce), SLC25A4 (Hsa)
- slc25a5 (solute carrier family 25 member 5): implicated via orthology, IEA based on PET9 (Sce)
- slc25a6 (solute carrier family 25 member 6): implicated via orthology, IEA based on PET9 (Sce)
- trmt5 (tRNA methyltransferase 5): implicated via orthology, IEA based on TRM5 (Sce)
- trmu (tRNA 5-methylaminomethyl-2-thiouridylate methyltransferase): implicated via orthology, IEA based on TRMU (Hsa)

Further genes annotated to more specific terms (43):
aifm1 aqp4 atp7a chchd10 chchd2 coa5 coa6 cox11 cox15 cox6a1 cox6a2 cox6b1 cox6b2 dguok fbxl4 fdx2 mgme1 msto1 mt-atp6 mt-co3 mt-nd1 mt-nd3 mt-nd5 mtrfr opa1
polg polg2 pus1 rnaseh1 rrm1 rrm2b sco2 sdhb sucla2 tfam tk2 tmem70 top3a tsfm twnk tymp vars2 yars2

Disease: mitochondrial myopathy
A myopathy that is characterized by mitochondrial dysfunction.
Identifier: DOID:699
Synonyms: Luft's disease; Luft disease; megaconial myopathies; Megaconial Myopathy; Mitochondrial Myopathies; Pleoconial Myopathies
Parent terms: is a myopathy; is a Mitochondrial Cytopathy
Child terms with annotated genes: episodic mitochondrial myopathy with optic atrophy and reversible leukoencephalopathy (1); mitochondrial myopathy and ataxia (1); myopathy, lactic acidosis, and sideroblastic anemia (2); mitochondrial DNA depletion syndrome 11 (1); mitochondrial DNA depletion syndrome 12a (1); mitochondrial DNA depletion syndrome 12b (4); mitochondrial DNA depletion syndrome 14 (1); mitochondrial DNA depletion syndrome 15 (1); isolated mitochondrial myopathy (2); NARP syndrome (1); combined oxidative phosphorylation deficiency 3 (1); chronic progressive external ophthalmoplegia (15); mitochondrial encephalomyopathy (28); Mitochondrial DNA Depletion Syndrome, Hepatocerebral Form, Autosomal Recessive (1)
